immunodeficiency 99
Drosophila melanogaster, Alliance of Genome Resources disease annotations

A combined T cell and B cell immunodeficiency that is characterized by the onset of recurrent sinopulmonary infections in early childhood and that has material basis in homozygous mutation in the CTNNBL1 gene on chromosome 20q11.

Identifier: DOID:0061069
Synonyms: IMD99; immunodeficiency 99 with hypogammaglobulinemia and autoimmune cytopenias
Parent terms: is a autosomal recessive disease; is a combined T cell and B cell immunodeficiency
Evidence codes: IEA electronic annotation

Associated genes (1):
- CG11964 (uncharacterized protein): implicated via orthology, IEA based on CTNNBL1 (Hsa)
